# distal arthrogryposis type 5D

Organism: Rattus norvegicus
Source: Alliance of Genome Resources disease annotations
Evidence codes: IEA electronic annotation

A distal arthrogryposis characterized by severe camptodactyly of the hands, mild camptodactyly of the toes, extension contractures of the knee, and distinctive facial features that has material basis in homozygous or compound heterozygous mutation in the ECEL1 gene on chromosome 2q37.1.

Associated genes (1):
- Ecel1 (endothelin converting enzyme-like 1): implicated via orthology, IEA based on ECEL1 (Hsa)

Identifier: DOID:0111594
Synonyms: DA5D; distal arthrogryposis type 5 without ophthalmoparesis; distal arthrogryposis type 5 without ophthalmoplegia; ECEL1-related condition
Parent terms: is a distal arthrogryposis; is a autosomal recessive disease
